Tonsil-L2-Tfh-LZ-GC
Homo sapiens, Enrichr library Azimuth 2023

Set type: marker genes of a cell type
Resource: https://azimuth.hubmapconsortium.org/

Genes (9):
HEYL TNFRSF25 DENND2D EPB41 NFIA LCK SELENON GBP2 ELAPOR1
